Organism: Gallus gallus
Source: Gene Ontology annotations (part 2 of 2)
Aspect: cellular component
Further genes annotated only to more specific terms: 3649
Evidence codes: EXP inferred from experiment; IBA biological aspect of ancestor; IDA direct assay; IEA electronic annotation; IMP mutant phenotype; ISA sequence alignment; ISS sequence or structural similarity; TAS traceable author statement

Genes annotated directly: located in, IEA, continued:
SFT2D1, SFT2D2, SFT2D3, SGIP1, SGK3, SGSM1, SGSM2, SGTA, SH2B1, SH2D1A, SH3BP1, SH3BP5, SH3KBP1, SHANK2, SHANK3, SHC1, SHMT1, SHPK, SIMC1, SIN3B, SIRAL1, SIRT1, SIRT2, SIX5, SKIV2L,
SKP2, SLC11A2, SLC16A7, SLC22A18, SLC23A1, SLC24A4, SLC25A24, SLC25A25, SLC2A14, SLC2A2, SLC30A1, SLC30A2, SLC30A3, SLC30A4, SLC39A11, SLC5A5, SLC7A6OS, SLF1, SLIRP, SLIT2, SMAD10, SMAD2, SMAD4, SMAD5, SMAD7,
SMAD7B, SMAD9, SMARCC1, SMC2, SMCR8, SMG1, SMG5, SMG6, SMN, SMNDC1, SMO, SMPX, SMURF1, SMYD1, SNAP29, SNCA, SNCAIP, SNF8, SNN, SNRPD1, SNRPF, SNTB2, SNX1, SNX10, SNX11,
SNX16, SNX17, SNX19, SNX30, SNX4, SNX7, SOCS2, SOCS7, SOD3, SORBS2, SOX30, SOX7, SOX8, SPACA9, SPAG1, SPAG17, SPAG9, SPATA13, SPATA17, SPATA2, SPATA4, SPATA5L1, SPATS2, SPECC1L, SPG20,
SPG21, SPHK1, SPMIP6, SPOUT1, SPR, SPRY1, SPRY4, SPSB1, SPSB4, SPTAN1, SPTB, SPTBN1, SPTBN2, SPTBN5, SQSTM1, SRA1, SRBD1, SRC, SREBF1, SREBF2, SRF, SRI, SRP14, SRP19, SRP54,
SRP72, SRPX2, SRR, SRSF3, SRSF7, SSB, SSU72, ST13, ST6GALNAC6, STAM, STAM2, STAP1, STARD10, STARD13, STARD9, STAU1, STAU2, STC1, STEAP3, STEEP1, STIL, STK3, STK31, STK38, STK38L,
STK40, STOM, STON1, STON2, STRA8, STRADB, STRAP, STRBP, STRIP1, STRIP2, STRN, STRN3, STX11, STX16, STX17, STX19, STX3, STXBP5, STXBP6, SUFU, SUGT1, SULT4A1, SUMF2, SUMO3, SUN1,
SVEP1, SYK, SYNCRIP, SYNE2, SYNPO, SYNPO2, SYT11, SYT8, TAF10, TAF15, TAF8, TAGLN, TALDO1, TANGO2, TARS2, TARSL2, TAX1BP3, TBC1D15, TBC1D24, TBC1D32, TBC1D4, TBC1D5, TBCB, TBK1, TBP,
TBPL1, TBPL2, TBX2, TBX20, TBXT, TCEB1, TCF12, TCF3, TCIM, TDP1, TDRD1, TDRD5, TDRD7, TDRP, TECPR1, TEKT1, TEKT2, TEKT3, TEKT5, TELO2, TENM4, TERT, TESMIN, TET3, TEX14,
TF, TFCP2L1, TFEB, TFEC, TFG, TGM3, TGM4, TGS1, THEM4, THOC1, THOC5, THOC7, THOP1, THRSP, THSD1, THUMPD3, TIAL1, TIAM2, TIFA, TINAGL1, TK1, TLR3, TLR4, TM9SF2, TMC6,
TMED10, TMED11, TMED2, TMED3, TMED5, TMED6, TMED7, TMEM131L, TMEM196, TMEM250, TMEM27, TMEM79, TMIGD1, TMUB1, TNIP1, TNIP3, TNKS1BP1, TNNI3K, TNPO1, TNPO3, TOE1, TOM1L1, TOMM34, TOP1, TOR1A,
TOR1B, TOR2A, TOR3A, TOR4A, TP53BP1, TP53BP2, TP53I3, TP73, TPBG, TPH1, TPI1, TPM4, TPP2, TPPP, TPPP2, TPR, TRADD, TRAF3, TRAF3IP2, TRAK1, TRAPPC4, TRDMT1, TRIB1, TRIM2, TRIM24,
TRIM29, TRIM3, TRIM36, TRIM37, TRIM47, TRIM9, TRIP4, TRIT1, TRMT44, TRMT5, TRNAU1AP, TROVE2, TRPC6, TRPV3, TSC2, TSC22D4, TSGA10, TSLIG3B, TSPAN1, TSPOAP1, TTC29, TTC3, TTC37, TTC4, TTC7A,
TTF2, TTK, TTPA, TUB, TUBB3, TUBGCP3, TUFT1, TULP1, TULP4, TWF2, TXK, TXLNA, TXNDC5, TXNL1, TYK2, TYMS, TYR, TYRP1, UBAP1, UBAP2L, UBASH3B, UBB, UBE2B, UBE2K, UBE2O,
UBE2Q1, UBE2Q2, UBE2Z, UBE3A, UBE4A, UBE4B, UBIAD1, UBQLN1, UBQLN4, UBXN2A, UCHL3, UCHL5, UFD1, UMPS, UNC13A, UNC13D, UNK, UNKL, UPB1, UPP1, UPP2, UPRT, URI1, URM1, USH1C,
USH1G, USH2A, USO1, USP15, USP3, USP4, USP40, USP44, USP45, USP48, USP49, USP8, UTP11, UTP15, UTRN, UVRAG, VAPB, VAT1, VCPIP1, VGLL2, VHL, VIRMA, VPS16, VPS29, VPS29L,
VPS33B, VPS35, VPS36, VPS37B, VSX2, VTA1, VTI1A, VTI1B, WAPL, WBP2, WBSCR22, WBSCR27, WDFY2, WDFY3, WDR26, WDR34, WDR37, WDR41, WDR47, WDR55, WDR6, WDR63, WDR77, WHRN, WISP1,
WNT2, WRNIP1, WT1, WWP2, WWTR1, XBP1, XDH, XPC, XPNPEP1, XPNPEP3, XPO6, XRCC3, XRCC4, XRCC5, XRN1, XRRA1, YAE1D1, YIPF3, YKT6, YTHDC2, ZAP1, ZBED4, ZBTB49, ZC3H12A, ZC3H15,
ZC4H2, ZCCHC11, ZCCHC2, ZCCHC6, ZFHX3, ZFP36L1, ZFP36L2, ZFP64, ZFPM2, ZFR2, ZFYVE16, ZFYVE27, ZFYVE9, ZIC1, ZIC3, ZMIZ1, ZNF346, ZNF395, ZNF598, ZNF703, ZNF804A, ZNHIT3, ZUFSP

Genes annotated directly: is active in, IBA | located in, IEA (736):
MAPKAPK5, TRIM67, EIF2AK2, GPHN, RGCC, TNFAIP3, CHODL, ARRDC3, SIAH1, FBXL16, SIK3, XPO5, CDK2, CCNB1, CSNK1G1, UCHL1, A0A8V1ANK8, CCDC88A, HOOK1, PLEKHA2, SIAH3, PSTPIP1, NUDC, A0A8V0WZD0, DUSP16,
CDH2, LOC107049478, KATNAL2, SMAP1, KIF18A, PTPN13, SULT1B, DNAJC12, CRADD, HEXIM1, MAPK10, TARS, BAALC, EPS15L1, TRIM58, DNAAF2, GSTO2, A0A8V0Y811, CPEB1, MSTO1, GLYCTK, ATM, MDFIC, PRKAB1, PKLR,
MKLN1, ISYNA1, SERGEF, METTL10, IGF2BP1, CSNK1G2, EPRS, PHLPP1, PVALB, LOC420562, STAT5A, LRRC6, SEPHS3, YTHDF2, RCC1, ARL4C, FIGNL1, BIRC2, VPS4A, CWF19L1, MTMR8, TRIM50, NEDD4, ARHGAP15, CHUK,
PAFAH1B2, PTPN4, AK5, KSR2, ZCCHC4, DYNLRB1, RASSF2, A0A8V1AGZ7, AGO4, BOLL, DNAJC9, HIF1AN, NADSYN1, JUP, NAA25, KIF13B, STK35, HERC4, ARL4A, A0A8V0XVF0, GYG2, UBA6, CDK5R2, NEDD4L, LOC101748706,
BIRC8, UPF2, ADAP1L, KLHL2, SEC14L5, MEIOC, TDRD9, OTUD7A, MAPK3, AXDND1, ARHGAP18, MAPKAPK2, SKAP1, CAMK4L, MTMR1, STK11IP, BZW1, ALS2, SACK1B, PER3, IMPACT, PIK3C2A, DOCK3, DLEC1, RPS6KA2,
SIK2, BRAP, TESK1, LRRC8D, CLIC5, LOC420965, CDC42EP2, IKBKE, DDC, STAT1, HPS3, EIF5B, MYH11, BNIP2, DTD1, DUSP1, MAPK4, YWHAB, RWDD1, FNIP1, ACSBG1, PACSIN1, NAA15, CAMK4, TRAF6,
GRB14, PRKCA, YTHDF3, UBAP2, VRK1, BRSK1, PLEKHA1, DHX58, INTS3, TPD52, MLKL, MYH10, CDK6, ENDOV, NDRG1, TXNDC9, DNMBP, TSNAX, RIPOR1, A0A8V0XVE2, WWC1, ALS2L, CLNK, CA3A, HERC2,
IGHMBP2, DUSP26, STK39, STXBP5L, EMP2, IKBKG, S100A11, FNIP2, IFT20, PRUNE1, EHD3, LOC107051449, MYLK2, MCM3AP, TRIM32, KIF16B, ATG7, RNF126, ISCU, DCLK3, PHLPP2, SRPK1, SIAH2, LHPP, RPTOR,
PTTG1IP, FKBP6, HDAC7, KSR1, SHTN1, SNCG, OCRL, BYSL, CELF5, WNK4, ARHGEF12, LOC100858386, XPO7, C8orf37, KLHL1, ADSS1, QDPR, MAP3K20, RMND5A, CASS4, AGO2, PXK, SNCB, PIK3CD, LOC421740,
VPS4B, SORBS1, PIH1D3, EIF4ENIF1, NCF4, MTMR6, CDKN2B, MAP4K5, CCNO, LGALS8, GMPPB, DUSP3, TARBP2, SH3PXD2A, EHD4, RUFY1, PPP1CB, PKP3, CD74, CHST4, DDX60, FAM193B, RIPK4, ARPP19, MTHFS,
GSTT1, A0A8V1A9H7, RNF14, GRAP2, CDK14, CRYAB, LZTFL1, IMPA2, HSPB8, OTUD7B, DOCK2, ZMYND8, ENSA, IMPDH2, GAD2, AGO1, LOC121108102, PAFAH1B1, CCDC125, NME2, RBFOX1, MYLK, PUS10, PIK3C2B, EGLN3,
SLK, VWCE, HIPK3, XPOT, CAPN11, PARP9, RFFL, AK9, SH2D4A, DZIP1L, ZPR1, ARHGEF10L, FUBP3, AGBL5, FGF1, PACSIN3, MAPK15, WDR11, FBXL14, CELF6, UPF3A, PCBP2, NDRG4, SART3, CDV3,
ITCH, DRG2, IGF2BP3, EIF2AK4, SERBP1, RNPS1, IPO4, CA3, PLK2, CDC42BPB, RHOBTB3, DSP, MTMR12, CARD11, CSNK1D, WDR62, SPAST, SGK1, DTD2, ADAR, TH, LRRC27, HSPB7, KANK4, PPL,
ARVCF, TBCC, RNF123, LOC121106503, VASH2, CDC42EP4, CELF3, CAP1, PPP1CA, CELF4, CTNNB1, LGALS3, MBTPS2, CPEB3, ZRANB1, APRT, EGLN1, DAB2, PITPNA, MFHAS1, MIB2, MSI1, CTPS1, TCTEX1D4, IGF2BP2,
YWHAQ, MBNL3, A0A8V0XVJ6, OSCP1, PARVA, GLE1, GLA, TNKS2, LOC419429, LOC112532301, RARS2, PLCB2, JMJD7, PDCL, PCBP4, CDADC1, WWP1, PITPNC1, AGAP3, STK25, SMOX, CNP, CAMK1G, MCF2L2, LGMN,
LAP3, STAT4, DCUN1D1, CLUH, GSTCD, DUSP10, NCF1C, LOC769841, DISP3, TNIK, XPO4, BTBD10, ZAR1L, PIM3, KLHL24, CAPN1, RSRC1, DUSP21, IP6K1, STYX, MTMR10, PKP2, ANKK1, UNC45B, CAPRIN2,
CAPN8, NR0B2, PTPA, ARAP3, CEP192, SBF1, CRK, AGFG1, FTSJ1, SFN, SVIL, MOK, A0A8V1AH72, A0A8V0XGA7, DAPK1, GNAI3, MMACHC, ECPAS, ADSS2, HDAC10, VAV3, STK26, FBXO2, FBXO11, PPP1CC,
IPO5, PTPN22, TTC17, AGO3, SBF2, PABPN1L, NMD3, NT5C3B, MTMR11, RCAN1, KIF13A, NCK1, NRBP1, PFDN4, CARD9, SAMSN1, RNF130, MAPK8, PTPN1, NUDT1, KANK1, LLGL1, FGF13, PBLD, C1orf116,
LOC107056693, MYO1E, PAOX, NIF3L1, AFG1L, LRCH1, PTRF, EEF1E1, CTNND1, DNPEP, PIM1, LOC107049991, ITSN1, APIP, HSPB3, CIAPIN1, PPP1R1B, NARS, OLA1, SERTAD2, PLEKHH2, APBB1, AFMID, DZIP1, GAN,
TRIM63, DDX5, FBXO5, TGM6, CAD, TGFBRAP1, PLK3, GAP43, MAPK8IP1, ADAP1, PARP4, STOX1, DRG1, CARS2, NKD1, ACMSD, PLCH1, NELL1, PTP4A3, CDC27, GCHFR, GAB2, SPATA5, GGNBP2, SEC23IP,
ARHGEF37, BCAR1, UBXN6, SDCBP2, RBFOX2, ANXA11, ARHGEF10, APBB2, LOC100857573, MACF1, RIMKLB, GNA12, VRK2, MOB2, HOMER2, RSAD1, MIB1, YWHAH, SKAP2, MKKS, A0A8V0X0T8, SULT1E1, CD2AP, MPDZ, MARK3,
FBXO38, CCND3, TTBK2, SMAP2, S100B, DYRK3, BAG1, KCTD17, TTBK1, MAP3K13, PRKAA2, SULT2B1, CDC42EP3, BRAF, FEZ1, SRRD, NUCKS1, MACC1, DCTN2, LIMK1, MAP3K12, DHX36, PTPN3, ARHGAP19, CDC123,
WEE1, ELP4, CYLY, CPEB2, HAAO, TNKS, ALKBH8, IQCG, ITPKC, GNA13, DOCK5, STMN1, KLHDC3, MCF2, TRAF4, STAT2, DYNLRB2, RNF34, DNM1L, UBASH3A, LMLN, A0A8V1A9M9, BCDIN3D, TRAF1, SDCBP,
SWAP70, A0A8V0ZR07, UBAP2L2, NECAB3, A0A8V0ZH27, NAA16, KLHL31, SH2D4B, SHQ1, STK24, RUFY2, KATNAL1, DUSP8, ABTB1, HECW1, CDKN1B, CDC25A, HNRNPK, A0A8V1AAU9, RGNL, CDC42EP1, SYNJ1, LOC121107541, A0A8V1ABV0, HOMER1,
KIF3C, KIF5B, LLGL2, TRIM55, ARHGEF11, PASK, HECW2, CERKL, LNX1, FARS2, NUDT4, A0A8V0XYT6, TSR3, PPP1R12B, MOB4, FBXL15, PID1, PKP1, SRPK2, MCF2L, UPF1, MAGI1, FBP1, ATE1, HOOK3,
ACTR5, COPS5, INTU, TIRAP, METTL23, MOCS3, PTPN12, TUBD1, CRYM, SH3PXD2B, XPO1, IP6K3, OPHN1, CPEB4, DOCK2B, EIF2AK1, EPS15, CELF1, PLCB1, DACT1, SEPHS1, RGS22, CALM1, LOC107049856, TTI1,
DAPK2, HERC3, ARIH1, PLCD1, PRKCDBP, MTOR, PAK1, ERI1, PADI3, PAK3, SPG11, ADGRV1, WDR20, TRIO, NME3, RNF182, GRK5, SH2D6, UCKL1, DICER1, KBTBD2, ACOT11, KLHL10, TNFAIP8L3, CMPK1,
DUSP13, A0A8V0WZG3, LOC415852, RPS6KA5, PAWR, TTLL12, HACE1, GSKIP, PAK2, LOC101750560, ARHGAP29, DCUN1D3, OTU, ACOT7, FBXW11, MX1, A0A8V0YA64, AICDA, PCBP3, ZMYND10, VASH1, CDC16, SFRP4, TRIM54, DND1,
ADAP2, TRIM41, MSMP, ATG4C, TUBB1, TAOK1, LOC776992, NLK, ZNRF2, CASP2, ASRGL1, WEE2, NPEPL1, ARAP2, ITSN2, ARHGEF38, SRCIN1, STK36, RANBP10, C23H1ORF109, THEMIS, ADAT2, SASH3, BAG3, WNK2,
ANXA6, IBTK, PLS3, KYNU, PTGS1, WNK1, RNF144A, SLA2, STAT6, LMCD1, BIRC7

Genes annotated directly: is active in, IBA (750):
A0A1L1RJB9, A0A1L1RJP8, A0A8V0X3V8, A0A8V0XAT8, A0A8V0XD43, A0A8V0XEA3, A0A8V0XH48, A0A8V0XM33, A0A8V0XQY2, A0A8V0XSA0, A0A8V0XWX1, A0A8V0Y3Y6, A0A8V0Y4V7, A0A8V0YJV9, A0A8V0YKL7, A0A8V0YM76, A0A8V0YRI6, A0A8V0YUS2, A0A8V0YY75, A0A8V0Z5N2, A0A8V0Z7A5, A0A8V0Z9H7, A0A8V0ZCC3, A0A8V0ZF08, A0A8V0ZGA5,
A0A8V0ZRS7, A0A8V0ZTF3, A0A8V0ZUP5, A0A8V1A3N8, A0A8V1A6M7, A0A8V1ACL2, A0A8V1AGX9, A0A8V1APT6, AASS, ACAD11, ACADL, ACBD4, ACBD5, ACOT12, ACSS2, ACTG1, ACTG1L, ADARB1, ADARB2, AGA, AGBL2, AHNAK2, AK2, AK3, AK4,
AK7, AK8, AKAP11, AKAP12, AKR7A2, AKT3, ALDH3A2, ALDH3B1, ALDH3B2, ALKBH1, AMN1, ANK3, ANKIB1, ANKRD39, ANKS6, ANXA10, ANXA2, ANXA5, ANXA7, APBA1, APBA2, APBA3, APOBEC2, ARF1, ARF3,
ARF4, ARG2, ARHGAP12, ARHGAP27, ARHGAP28, ARHGAP39, ARHGAP8, ARHGEF5, ARHGEF6, ARHGEF7, ARHGEF7L, ARL11, ARL14, ARL2, ARL5A, ARL5B, ARPC2, ARRDC1, ARRDC2, ARRDC4, ASB15, ASPSCR1, ATP5S, AVL9, AZIN1,
BAG4, BAG5, BBTN1, BBTN2, BICC1, BIRC5, BLM, BMP2K, BORA, BRINP2, BRINP3, BSDC1, BSPRY, BTBD9, BTG2L, BTG4, C12orf4, C15ORF40, C15orf62, CA13, CA5A, CA7, CACTIN, CALM2, CALML3,
CAMK1, CAMK2D, CAMK2G, CAPN10, CAPN13, CAPN14, CAPN15, CAPN6, CARD10, CARTPT, CAST, CAT, CBWD1, CCDC40, CCDC50, CCDC78, CCNA1, CCNB3, CCNE1, CCNF, CCNG1, CCNI, CCNI2, CCNJ, CCNJL,
CCR2, CCR5, CDC14A, CDC14B, CDH3, CDK15, CDK17, CDK2AP2, CDK3, CDK5R1, CDK7, CDKN1C, CFL2, CHAC1, CHAC2, CHAT, CHKA, CMPK2, CMTR1, CMYA5, CNR2, CPOX, CSAD, CSNK2B, CSRP3,
CST3, CTH, CTPS2, CYB5R4, CYP2AB1, CYP2AB2, CYP2AB3, CYP2AB4, CYP2AB5, CYP2AC1, CYP2AC2, CYP2AC7, CYP2C18, CYP2C18L, CYP2C23a, CYP2C23b, CYP2J19, CYP2J23, CYP2R1, CYP2U1, CYP2W1, CYP2W2, CYP51A1, DACT2, DAPK3,
DCAF5, DCAF6, DCAF8, DCK2, DCLK1, DCLK2, DCP2, DCUN1D2, DCUN1D5, DDHD1, DDHD2, DDIAS, DDX17, DENND11, DENR, DGUOK, DLGAP5, DMGDH, DNA2, DNAJC21, DNAJC6, DNM1, DNM3, DOCK4, DPH7,
DST, DSTN, DUSP23, DUSP27, DUSP4, DUSP5, EIF1AX, EIF2AK3, ENTPD5, ENTPD6, EPG5, ESPL1, ETNK1, ETNK2, EVPL, EXD2, FANCD2OS, FANCM, FBP2, FBXL13, FBXL20, FBXO3, FBXO40, FBXO48, FDXACB1,
FEZ2, FGD3, FGD4, FGD5, FGD6, FGF10, FGF12, FGF16, FGF19, FGF2, FGF20, FGF22, FGF23, FGF3, FGF4, FGF6, FGF8, FGF9, FHOD1, FHOD3, FIGN, FIGNL2, FNTA, FOXRED1, FPGS,
FRY, FRZB, FSCN2, FTL, FUBP1, GAB3, GADL1, GAK, GALT, GAS2L2, GAS7, GBE1, GLCCI1, GLMN, GMPPA, GNA14, GNAL, GNAT2, GNAZ, GNB1, GNB3, GNB4, GNB5, GPR12, GRAPL,
GRK6, GRK7, GRTP1, GSG2, GTPBP3, GTPBP6, GYS2, HAUS8, HDAC4, HDC, HDDC2, HDHD2, HEBP2, HINT1, HINT2, HINTLA10, HLCS, HMBS, HNRNPM, HPS5, HRASLS, HRC8L, HSPA13, HSPA14, HSPB2,
HUNK, ICK, IDO2, INPP5B, IP6K2, IRAK2, ISCA1, ITPK1, ITPKA, IVNS1ABP, JMY, KALRN, KANK3, KBTBD12, KBTBD3, KBTBD8, KCMF1, KCTD2, KIAA1217, KIF14, KIF15, KIF1A, KIF1B, KIF20AL, KIF21A,
KIF21B, KIF23, KIF27, KIF28P, KIF6, KIF7, KIF9, KLC1, KLC2, KLHL11, KLHL17, KLHL18, KLHL21, KLHL23, KLHL29, KLHL3, KLHL30, KLHL38, KLHL40, KLHL5, KNTC1, KY, LGSN, LIMK2, LIMS1,
LIMS2, LIN28B, LIPT1, LIX1, LIX1L, LOC100857292, LOC100857512, LOC100857820, LOC100857858, LOC100858626, LOC100859020, LOC100859737, LOC100859819, LOC101748457, LOC101748539, LOC101748987, LOC101749201, LOC101750770, LOC101750975, LOC101751153, LOC101751691, LOC107050692, LOC107050955, LOC107051715, LOC107055388,
LOC107057129, LOC112529939, LOC112530643, LOC112531052, LOC117654556, LOC121106452, LOC121107673, LOC121108491, LOC121108934, LOC121108947, LOC121109494, LOC121109863, LOC124416959, LOC395100, LOC415661, LOC415664, LOC418114, LOC419074, LOC420374, LOC422426, LOC422513, LOC422901, LOC423499, LOC423731, LOC426385,
LOC427783, LOC427933, LOC428319, LOC431003, LOC768589, LOC769510, LOC771136, LPAR2, LRGUK, LRRC1, LRRC10, LRRC58, LRRC8A, LRRIQ4, LRRK1, MAGI3, MAP3K9, MAP4K4, MAPK11, MAPK12, MAPK13, MAPK14, MAPK8IP3, MAPK9, MAPKAP1,
MAPKAPK3, MARCHF8, MARCKS, MARF1, MARK1, MC1R, MC2R, MC3R, MC4R, MC5R, MDH2, METTL11B, MIOS, MKNK1, MKNK2, MLK4, MOB3A, MOB3B, MOB3C, MPV17, MPV17L2, MT3, MT4, MTHFSD, MTIF2,
MTMR4, MTMR9LP, MURC, MYEF2, MYG1, MYH15, MYH1B, MYH1C, MYH1F, MYH7, MYH7B, MYL12A, MYL12B, MYL2, MYL9, MYLK3, MYLK4, MYLKSML, MYLPF, MYO19, MYO1B, MYO1F, MYO1G, MYO1H, MYO5A,
MYO5B, MYO5C, NACAD, NAGA, NAPEPLD, NDUFA10, NECAB1, NEDD1, NEDD8, NEDD9, NELL2, NEU2, NEU3, NEU4, NIM1K, NLRP3, NME1, NMRK1, NMRK2, NOXO1, NPM2, NPM3, NPPA, NRIP2, NRK,
NUDCD2, NUDCD3, OAZ1, OAZ2, OCM1, OCM3, OCM4, OGFOD1, OMP, OPA1, P02610, P02611, P09203, P09206, P09642, P09643, P09644, P09645, P09652, P13538, P29616, P80026, PABIR2, PAK6, PALD1,
PARG, PARVB, PARVG, PATJ, PCF11, PCMT1, PCMT1L, PCYT2, PDCL2, PDDC1, PDIK1L, PDPR, PDXP, PFDN5, PFDN6, PFN2, PFN3, PGP, PHF24, PHKG1, PI4KB, PIH1D2, PIK3C2G, PITPNB, PITPNC1L,
PITPNM1, PITPNM2, PITPNM3, PKIA, PKIB, PLK1, PNPLA1, PNPLA1L, POLG2, POMP, PP2D1, PPCS, PPP1R16B, PPP1R1A, PPP1R1C, PPP1R7, PPP4R1, PPP4R1L, PPP4R2, PRC1, PRKAG1, PRKAG2, PROSC, PRPSAP1, PRPSAP2,
PSAT1, PSMB3, PSMD12, PSMD14, PTPDC1, PTPN2, PTTG1IP2, PUM2, PUS3, R4GLT1, RASD1, RASSF3, RBFOX3, RCAN3, RCBTB2, RECQL, RECQL5, REPS1, REPS2, RGS14, RGS6, RGS7, RGS9, RILP, RILPL1,
RILPL2, RMDN1, RMDN3, RNF13, RNF146, RNF149, RNF150, RNF19A, RNF19AL, RPGR, RPIA, RPS6KA1, RPS6KA3, RPS6KA6, RPS6KB1, RPS6KB2, RSPRY1, RSU1, S100A1, S100A10A, S100F, S1PR1, S1PR2, S1PR4, SAMD9L,
SEC14L2, SEC14L3, SENP6, SETD6, SH2D2A, SKI, SKIL, SKOR1, SKP1, SLBP, SMPD3, SNRK, SNRPN, SPHKAP, SPOP, SPOPL, SPX, SRSF10, SRSF6, SSH1, SSH2, SSH3, STK10, STK16, STMN3,
STMN4, STOX2, SUCO, SULT, SULT6B1, SULT6B1L, SYAP1, SYNE3, SYNJ2, TBC1D13, TBC1D2, TBCE, TBCEL, TBKBP1, TCTE3, TCTEX1D1, TDP2, TESK2, THL, THNSL1, TK2, TLN1, TLN2, TOB2, TPRG1L,
TRIM105, TRIM27.1, TRIM27.2, TRIM35, TRIM39.2, TRIM7.1, TRIM7.2, TSEN2, TSNAXIP1, TTC12, TTC25, TUBA1A, TUBA3E, TUBA4AL, TUBA8A, TUBA8B, TUBAL3, TUBB, TUBB2A, TUBB2B, TUBB4B, TUBB6, TUBE1, TXNRD2, TYW3,
UBA2, UBA7, UBE2D2, UBE2D3, UBR1, UBR3, UCK1, UCK2, UGP2, ULK2, UNC45A, UPF3B, UXS1, VCL, VRK3, VWA8, WARS, WDR7, WDTC1, WHAMM, WRN, ZAR1, ZC3H14, ZFAND1, ZFAND2A

Genes annotated directly: is active in, IEA | located in, IEA (31):
A0A8V0XY91, AMBRA1, ATG3, CNOT7, EP300, FBXO31, FBXW8, FEM1A, GMEB1, KCNQ1, KPNA2, KPNA4, LCK, LOC107051250, MAP3K8, PPP2CA, PSMA5, PSMA7, PSMB2, PSMB4, RBX1, RNF7, RNH1, SMAD6, TNIP2,
TRIM14, TRIM25, TRIM65, TSSC4, USP25, ZAP70

Genes annotated directly: is active in, IBA; IEA | located in, IEA (14):
UBR5, WWC3, TRIM23, TRAF2, PTPN6, WWC2, CASP8, YRDC, A0A8V0YXK2, PRDM1, IFIH1, SENP7, DAB1, SMURF2

Genes annotated directly: is active in, IEA (37):
A0A8V0YJ50, CGAS, CUL4A, DPP8, EIF4EBP2, FBXO28, FBXO41, FRK, FXR1, GALNT3, GZMA, INPP5D, KAT2B, KCNJ11, KCTD10, KLHDC1, KLHDC10, LATS1, LATS2, NPR2, NQO1, ORC4, PSMA2, RC3H2, SLC1A1,
TAB1, TAB2, TANK, TAX1BP1, TRIM45, UBL7, USP14, USP16, USP38, USP5, VPS54, ZBTB8OS

Genes annotated directly: is active in, IBA | located in, IEA; ISS (58):
ADRM1, ANXA1, ATG4A, BAP1, BLMH, BRINP1, CAPN2, CAPN3, CCNA2, CDH1, CFAP65, CNBP, CRY1, CRY2, DHX30, DSTYK, DUSP29, FARSA, GNAI1, GRB2, JMJD4, JMJD6, KIAA1191, KIF2A, KLHL7,
LIN28A, MOS, MTMR2, MTPN, MVP, MYO1C, MYO6, NPM1, NSUN2, NT5C3A, ODC, PACSIN2, PARK7, PER2, PRPF19, RARS, RGN, SHOC2, SMYD4, STAT3, STK11, STK4, STUB1, SULT1B1, TAOK3,
TNFAIP8L1, TOLLIP, TPD52L1, TSN, UBA5, UFM1, USP2, YWHAG

Genes annotated directly: is active in, IBA; IEA (12):
KLHL6 ZNRF1 TRAF7 MOB1A TRAF5 LOC107050724 PAK4 FASN UBR4 TRIM8 ROCK2 ULK1

Genes annotated directly: is active in, IBA | located in, ISS; IEA (37):
- AANAT (aralkylamine N-acetyltransferase)
- AGTPBP1 (ATP/GTP binding protein 1)
- AIFM2 (apoptosis inducing factor, mitochondria associated 2)
- ATG4B (autophagy related 4B cysteine peptidase)
- BFSP1 (beaded filament structural protein 1)
- CARS (cysteinyl-tRNA synthetase)
- CASP6 (caspase 6)
- CCND1 (cyclin D1)
- CCND2 (cyclin D2)
- CDIN1 (CDAN1 interacting nuclease 1)
- CSNK1A1 (casein kinase 1 alpha 1)
- DAZL (deleted in azoospermia like)
- DYRK2 (dual specificity tyrosine phosphorylation regulated kinase 2)
- ELP3 (elongator acetyltransferase complex subunit 3)
- FTH1 (ferritin heavy chain 1)
- GNAI2 (G protein subunit alpha i2)
- HENMT1 (HEN methyltransferase 1)
- HIPK2 (homeodomain interacting protein kinase 2)
- HSPA5 (heat shock 70kDa protein 5 (glucose-regulated protein, 78kDa))
- HSPA9 (heat shock protein family A (Hsp70) member 9)
- ILK (integrin linked kinase)
- MAEA (macrophage erythroblast attacher, E3 ubiquitin ligase)
- MBNL1 (muscleblind like splicing regulator 1)
- PABIR1 (PABIR family member 3)
- PAIP2B (poly(A) binding protein interacting protein 2B)
- PCMTD1 (protein-L-isoaspartate (D-aspartate) O-methyltransferase domain containing 1)
- PLS1 (plastin 1)
- PPP1R12A (protein phosphatase 1 regulatory subunit 12A)
- PRRC1 (proline rich coiled-coil 1)
- PTPN11 (protein tyrosine phosphatase non-receptor type 11)
- PUM1 (pumilio RNA binding family member 1)
- RAF1 (Raf-1 proto-oncogene, serine/threonine kinase)
- RAN (RAN, member RAS oncogene family)
- STMN2 (stathmin 2)
- TNFAIP8 (TNF alpha induced protein 8)
- YWHAE (tyrosine 3-monooxygenase/tryptophan 5-monooxygenase activation protein epsilon)
- YWHAZ (tyrosine 3-monooxygenase/tryptophan 5-monooxygenase activation protein zeta)

Genes annotated directly: is active in, IBA | located in, ISS (4):
KLHL20, BTG1, ARF5, PTGS2

Genes annotated directly: part of, IEA (7):
TSTD1, FOS, NPHP4, RGS4, PAF1, HAS2, HAS3

Genes annotated directly: located in, IEA | is active in, IBA (4):
- PRXL2A (peroxiredoxin like 2A)
- KIF18B (kinesin family member 18B)
- DNAJB6 (DnaJ heat shock protein family (Hsp40) member B6)
- CSNK1E (casein kinase 1 epsilon)

Genes annotated directly: located in, ISS; IEA (100):
- BMI1 (BMI1 proto-oncogene, polycomb ring finger)
- WNT11 (Wnt family member 11)
- CHEK1 (checkpoint kinase 1)
- INTS2 (integrator complex subunit 2)
- HMGB3 (high mobility group box 3)
- KITLG (KIT ligand)
- FAM46C (family with sequence similarity 46 member C)
- DCAF12L2 (DDB1 and CUL4 associated factor 12 like 2)
- DES (desmin)
- EIF4A3 (eukaryotic translation initiation factor 4A3)
- ARMC1 (armadillo repeat containing 1)
- MOV10 (Mov10 RISC complex RNA helicase)
- SMAD3 (SMAD family member 3)
- DESI2 (desumoylating isopeptidase 2)
- RPL5 (ribosomal protein L5)
- RPL7A (ribosomal protein L7a)
- FYN (FYN proto-oncogene, Src family tyrosine kinase)
- EIF5A2 (eukaryotic translation initiation factor 5A2)
- RPL26
- IRF8 (interferon regulatory factor 8)
- MAGOH (mago homolog, exon junction complex core component)
- RAB8A (RAB8A, member RAS oncogene family)
- SEPTIN2L (septin 2 like)
- TPT1 (tumor protein, translationally-controlled 1)
- RPL36 (ribosomal protein L36)
- HMGB2 (high mobility group box 2)
- SLC30A6 (solute carrier family 30 member 6)
- LITAF (lipopolysaccharide induced TNF factor)
- ZNF706 (zinc finger protein 706)
- PIWIL1 (piwi like RNA-mediated gene silencing 1)
- PDCD10 (programmed cell death 10)
- MAD2L2 (mitotic arrest deficient 2 like 2)
- SAT1 (spermidine/spermine N1-acetyltransferase 1)
- ARB2A (ARB2 cotranscriptional regulator A)
- CLIP1 (CAP-Gly domain containing linker protein 1)
- TES (testin LIM domain protein)
- SLC30A7 (solute carrier family 30 member 7)
- SETD3 (SET domain containing 3, actin histidine methyltransferase)
- EYA1 (EYA transcriptional coactivator and phosphatase 1)
- TOM1 (target of myb1 membrane trafficking protein)
- TXN (thioredoxin)
- PTHLH (parathyroid hormone like hormone)
- RPL10L (ribosomal protein L10-like)
- SUMO1 (small ubiquitin-like modifier 1)
- CCT6A (chaperonin containing TCP1 subunit 6A)
- SOD1 (superoxide dismutase 1, soluble)
- TRAPPC2 (trafficking protein particle complex 2)
- GID8 (GID complex subunit 8)
- COPS3 (COP9 signalosome subunit 3)
- TNFAIP1 (TNF alpha induced protein 1)
- RPS13 (ribosomal protein S13)
- C6orf106 (C6orf106 homolog)
- WWOX (WW domain containing oxidoreductase)
- EIF5A (eukaryotic translation initiation factor 5A)
- SNAP25 (synaptosome associated protein 25)
- LOC422214 (nuclear cap binding protein subunit 2, 20kDa)
- PCBD1 (pterin-4 alpha-carbinolamine dehydratase 1)
- RAD51 (RAD51 recombinase)
- RPL35 (ribosomal protein L35)
- RPL27 (ribosomal protein L27)
- PPP2R2D (protein phosphatase 2 regulatory subunit Bdelta)
- HNRNPKL (heterogeneous nuclear ribonucleoprotein K like)
- HPRT1 (hypoxanthine phosphoribosyltransferase 1)
- HSPD1 (heat shock protein family D (Hsp60) member 1)
- PRDX1 (peroxiredoxin 1)
- TSC22D1 (TSC22 domain family member 1)
- USP47 (ubiquitin specific peptidase 47)
- PHB (prohibitin)
- TBCD (tubulin folding cofactor D)
- RLBP1 (retinaldehyde binding protein 1)
- MMADHC (methylmalonic aciduria and homocystinuria, cblD type)
- DPH1 (diphthamide biosynthesis 1)
- EYA4 (EYA transcriptional coactivator and phosphatase 4)
- NCS1 (neuronal calcium sensor 1)
- GAPDH (glyceraldehyde-3-phosphate dehydrogenase)
- MAPRE1 (microtubule associated protein RP/EB family member 1)
- SYT1 (synaptotagmin 1)
- RPL13 (ribosomal protein L13)
- RNF166 (ring finger protein 166)
- RPL37A (ribosomal protein L37a)
- SMU1 (DNA replication regulator and spliceosomal factor)
- ARL6IP5 (ADP ribosylation factor like GTPase 6 interacting protein 5)
- CDH13 (cadherin 13)
- UBE2I (ubiquitin conjugating enzyme E2 I)
- RPS15 (ribosomal protein S15)
- CDC42 (cell division cycle 42)
- NCBP1 (nuclear cap binding protein subunit 1)
- RPL30 (ribosomal protein L30)
- GK5 (glycerol kinase 5 (putative))
- ACE (angiotensin I converting enzyme)
- BCL2 (BCL2 apoptosis regulator)
- TARDBP (TAR DNA binding protein)
- RIPOR2 (RHO family interacting cell polarization regulator 2)
- RPS17 (ribosomal protein S17)
- NTN1 (netrin 1)
- GTF2H5 (general transcription factor IIH subunit 5)
- EXOC8 (exocyst complex component 8)
- FLCN (folliculin)
- HOPX (HOP homeobox)
- WDR82 (WD repeat domain 82)

Genes annotated directly: located in, ISS (12):
EPHA4, EIF2A, WNT4, SOX2, ATP1A2, MCRIP1, TERF2IP, PODXL, BDNF, ACTR3, ACTR2, ARL1

Shown not to apply (1):
- PM20D2 (peptidase M20 domain containing 2): is active in, IBA

GO term: cytoplasm
The contents of a cell excluding the plasma membrane and nucleus, but including other subcellular structures.
Identifier: GO:0005737
Parent terms: is a cellular anatomical structure; part of intracellular anatomical structure
Child terms with annotated genes: cytoplasmic ubiquitin ligase complex (7); protein phosphatase type 1 complex (12); cytoplasmic exosome (RNase complex) (8); cytoplasmic cyclin-dependent protein kinase holoenzyme complex (1); phagophore assembly site (27); polkadots (1); mitochondrion (1187); vacuole (462); endoplasmic reticulum (1183); endoplasmic reticulum-Golgi intermediate compartment (56); Golgi apparatus (958); cytosol (2255); eukaryotic translation initiation factor 2 complex (3); eukaryotic translation initiation factor 2B complex (5); eukaryotic translation initiation factor 3 complex (14); eukaryotic translation elongation factor 1 complex (3); nascent polypeptide-associated complex (3); cytoplasmic microtubule (65); neurofilament (5); cell cortex (217); acetolactate synthase complex (1); phosphorylase kinase complex (4); protein farnesyltransferase complex (2); Rab-protein geranylgeranyltransferase complex (2); phenylalanine-tRNA ligase complex (2); eukaryotic translation initiation factor 4F complex (8); sarcoplasm (51); glutamate-cysteine ligase complex (2); translation release factor complex (1); membrane coat (70); SNARE complex (32); SCAR complex (8); PAN complex (2); cytoplasmic vesicle (1258); N-terminal protein acetyltransferase complex (9); Atg12-Atg5-Atg16 complex (2); proteasome storage granule (1); methylosome (9); pICln-Sm protein complex (4); SMN-Sm protein complex (14); Scrib-APC-beta-catenin complex (2); cytoplasmic ribonucleoprotein granule (147); UFD1-NPL4 complex (1); microbody (99); RAVE complex (3); contractile muscle fiber (161); multi-eIF complex (2); tricarboxylic acid cycle heteromeric enzyme complex (10); perinuclear region of cytoplasm (389); signal recognition particle (8); Ski complex (3); germ plasm (15); yolk (3); phagophore (1); histone mRNA stem-loop binding complex (1); FHF complex (4); paraferritin complex (1); cytosolic translation preinitiation complex (17); WASH complex (10); phosphopantothenoylcysteine decarboxylase complex (1)
